Aphis citricidus: curated Gene Ontology annotations
Source: UniProt-GOA
Evidence codes: ISS sequence or structural similarity

cytoplasm (cellular component, GO:0005737)
- RpL5 (Large ribosomal subunit protein uL18): located in, ISS

nucleus (cellular component, GO:0005634)
- RpL5: located in, ISS
